Influenza A virus (A/California/07/2009(H1N1)) matrix protein 1 (gene: M1)
Homo sapiens, Enrichr library Virus-Host PPI P-HIPSTer 2020

Set type: human proteins that interact, or are predicted to interact, with a virus or viral protein
Resource: http://phipster.org/

Genes (51):
- ABHD12B (abhydrolase domain containing 12B)
- ABL1 (ABL proto-oncogene 1, non-receptor tyrosine kinase)
- APP (amyloid beta precursor protein)
- ATAD2B (ATPase family AAA domain containing 2B)
- ATM (ATM serine/threonine kinase)
- BAG3 (BAG cochaperone 3)
- CHERP (calcium homeostasis endoplasmic reticulum protein)
- CTNNB1 (catenin beta 1)
- CUL1 (cullin 1)
- CYC1 (cytochrome c1)
- EP300 (EP300 lysine acetyltransferase)
- EPHX4 (epoxide hydrolase 4)
- ESR1 (estrogen receptor 1)
- EZR (ezrin)
- FN1 (fibronectin 1)
- GRB2 (growth factor receptor bound protein 2)
- GRK2 (G protein-coupled receptor kinase 2)
- HSPA4 (heat shock protein family A (Hsp70) member 4)
- IL12B (interleukin 12B)
- MACF1 (microtubule actin crosslinking factor 1)
- MEST (mesoderm specific transcript)
- MSN (moesin)
- MTSS2 (MTSS I-BAR domain containing 2)
- PEX5 (peroxisomal biogenesis factor 5)
- PGAP1 (post-GPI attachment to proteins inositol deacylase 1)
- PPME1 (protein phosphatase methylesterase 1)
- PRPF6 (pre-mRNA processing factor 6)
- PSMD1 (proteasome 26S subunit, non-ATPase 1)
- PSME3 (proteasome activator subunit 3)
- PTK2 (protein tyrosine kinase 2)
- PTK2B (protein tyrosine kinase 2 beta)
- RAD23B (RAD23 nucleotide excision repair protein B)
- SFN (stratifin)
- SGTA (small glutamine rich tetratricopeptide repeat co-chaperone alpha)
- SIN3A (SIN3 transcription regulator family member A)
- SIN3B (SIN3 transcription regulator family member B)
- SMARCA4 (SWI/SNF related BAF chromatin remodeling complex subunit ATPase 4)
- SPTA1 (spectrin alpha, erythrocytic 1)
- SRC (SRC proto-oncogene, non-receptor tyrosine kinase)
- STAT1 (signal transducer and activator of transcription 1)
- STAT3 (signal transducer and activator of transcription 3)
- TCERG1 (transcription elongation regulator 1)
- TLN2 (talin 2)
- TRIM28 (tripartite motif containing 28)
- VARS1 (valyl-tRNA synthetase 1)
- YWHAB (tyrosine 3-monooxygenase/tryptophan 5-monooxygenase activation protein beta)
- YWHAE (tyrosine 3-monooxygenase/tryptophan 5-monooxygenase activation protein epsilon)
- YWHAG (tyrosine 3-monooxygenase/tryptophan 5-monooxygenase activation protein gamma)
- YWHAH (tyrosine 3-monooxygenase/tryptophan 5-monooxygenase activation protein eta)
- YWHAQ (tyrosine 3-monooxygenase/tryptophan 5-monooxygenase activation protein theta)
- YWHAZ (tyrosine 3-monooxygenase/tryptophan 5-monooxygenase activation protein zeta)
